Pathway: Fibronectin matrix formation
Species: Rattus norvegicus
Database: Reactome, Enrichment Map gene sets
Identifier: R-RNO-1566977.1
Note: members projected from human orthologs

Genes (4):
Itga5, Itgb1, Ceacam1, Fn1
